Organism: Homo sapiens
Source: Harmonizome dataset HPO Gene-Disease Associations
Set type: phenotype
Association: gene-phenotype associations by mapping disease genes to disease phenotypes
Measurement: association by data aggregation

Genes (10):
ADA CASP10 CD3G FAS FASLG FOXP3 LRBA NBN PNP STIM1

Set: autoimmune hemolytic anemia
An autoimmune disease of blood that is characterized by deficient red blood cells caused by auto-antibodies. (Human Disease Ontology, DOID_718)
Link: http://compbio.charite.de/hpoweb/showterm?id=HP:0001890
